GO term: phosphoribosylglycinamide formyltransferase activity
Species: Rattus norvegicus
Database: Gene Ontology annotations
Description: Catalysis of the reaction: 10-formyltetrahydrofolate + N1-(5-phospho-D-ribosyl)glycinamide = tetrahydrofolate + N2-formyl-N1-(5-phospho-D-ribosyl)glycinamide.
Identifier: GO:0004644
Parent terms: is a hydroxymethyl-, formyl- and related transferase activity
Aspect: molecular function
Evidence codes: IDA direct assay; IEA electronic annotation; ISO sequence orthology

Genes annotated directly (1):
- Gart (phosphoribosylglycinamide formyltransferase, phosphoribosylglycinamide synthetase, phosphoribosylaminoimidazole synthetase): enables, IDA PMID:3532702; IEA; ISO
